GO term: nitric-oxide synthase complex
Species: Canis lupus familiaris
Database: Gene Ontology annotations
Description: A protein complex which is capable of nitric-oxide synthase activity.
Identifier: GO:1903958
Parent terms: is a oxidoreductase complex
Aspect: cellular component
Evidence codes: IEA electronic annotation

Genes annotated directly (1):
- CYB5R3 (cytochrome b5 reductase 3): part of, IEA
